Organism: Homo sapiens
Source: Harmonizome dataset CTD Gene-Disease Associations
Set type: disease
Association: gene-disease associations by manual literature curation
Measurement: association by literature curation

Genes (67):
- DRD2 (dopamine receptor D2)
- SLC22A2 (solute carrier family 22 member 2)
- PRL (prolactin)
- KCNH2 (potassium voltage-gated channel subfamily H member 2)
- HTR2C (5-hydroxytryptamine receptor 2C)
- HTR2A (5-hydroxytryptamine receptor 2A)
- DRD1 (dopamine receptor D1)
- CYP2D6 (cytochrome P450 family 2 subfamily D member 6 (gene/pseudogene))
- CYP3A4 (cytochrome P450 family 3 subfamily A member 4)
- CRH (corticotropin releasing hormone)
- DRD3 (dopamine receptor D3)
- EGR1 (early growth response 1)
- FOS (Fos proto-oncogene, AP-1 transcription factor subunit)
- CYP3A5 (cytochrome P450 family 3 subfamily A member 5)
- GAD1 (glutamate decarboxylase 1)
- HTR1A (5-hydroxytryptamine receptor 1A)
- BDNF (brain derived neurotrophic factor)
- KCNJ3 (potassium inwardly rectifying channel subfamily J member 3)
- KCNJ6 (potassium inwardly rectifying channel subfamily J member 6)
- ABCB1 (ATP binding cassette subfamily B member 1)
- GABRA1 (gamma-aminobutyric acid type A receptor subunit alpha1)
- CASP3 (caspase 3)
- GRIN2A (glutamate ionotropic receptor NMDA type subunit 2A)
- GABRB3 (gamma-aminobutyric acid type A receptor subunit beta3)
- INS (insulin)
- NPY (neuropeptide Y)
- CAMK4 (calcium/calmodulin dependent protein kinase IV)
- TH (tyrosine hydroxylase)
- GABRG2 (gamma-aminobutyric acid type A receptor subunit gamma2)
- CAT (catalase)
- FOSB (FosB proto-oncogene, AP-1 transcription factor subunit)
- KCNJ5 (potassium inwardly rectifying channel subfamily J member 5)
- SOD1 (superoxide dismutase 1)
- MAPK3 (mitogen-activated protein kinase 3)
- PENK (proenkephalin)
- MAPK1 (mitogen-activated protein kinase 1)
- GABRA4 (gamma-aminobutyric acid type A receptor subunit alpha4)
- NGFR (nerve growth factor receptor)
- ARC (activity regulated cytoskeleton associated protein)
- CYP2C19 (cytochrome P450 family 2 subfamily C member 19)
- GSK3A (glycogen synthase kinase 3 alpha)
- CAMK2A (calcium/calmodulin dependent protein kinase II alpha)
- CDK5 (cyclin dependent kinase 5)
- TAC1 (tachykinin precursor 1)
- HMGCS1 (3-hydroxy-3-methylglutaryl-CoA synthase 1)
- BAX (BCL2 associated X, apoptosis regulator)
- SLC6A4 (solute carrier family 6 member 4)
- GAD2 (glutamate decarboxylase 2)
- GRIA2 (glutamate ionotropic receptor AMPA type subunit 2)
- CYP2C9 (cytochrome P450 family 2 subfamily C member 9)
- AVP (arginine vasopressin)
- HOMER1 (homer scaffold protein 1)
- FNDC4 (fibronectin type III domain containing 4)
- CALCA (calcitonin related polypeptide alpha)
- BCL2 (BCL2 apoptosis regulator)
- SLC17A6 (solute carrier family 17 member 6)
- GSK3B (glycogen synthase kinase 3 beta)
- CTNNB1 (catenin beta 1)
- JUNB (JunB proto-oncogene, AP-1 transcription factor subunit)
- HTR1D (5-hydroxytryptamine receptor 1D)
- GDPD3 (glycerophosphodiester phosphodiesterase domain containing 3)
- TNF (tumor necrosis factor)
- NR3C1 (nuclear receptor subfamily 3 group C member 1)
- PPP1R1B (protein phosphatase 1 regulatory inhibitor subunit 1B)
- NCAN (neurocan)
- RAPGEF4 (Rap guanine nucleotide exchange factor 4)
- FAS (Fas cell surface death receptor)

Gene set: Akathisia, Drug-Induced
Link: http://ctdbase.org/detail.go?type=disease&acc=MESH:D017109
